dock8
Homo sapiens, Harmonizome dataset GeneRIF Biological Term Annotations

dedicator of cytokinesis 8. This gene encodes a member of the DOCK180 family of guanine nucleotide exchange factors. Guanine nucleotide exchange factors interact with Rho GTPases and are components of intracellular signaling networks. Mutations in this gene result in the autosomal recessive form of the hyper-IgE syndrome. Alternatively spliced transcript variants encoding different isoforms have been described.[provided by RefSeq, Jun 2010] (NCBI Entrez Gene Database, 81704)

Set type: biological term
Association: gene-biological term associations from literature-supported statements describing functions of genes
Measurement: association by literature curation

Genes (4):
- DMRT1 (doublesex and mab-3 related transcription factor 1)
- DMRT3 (doublesex and mab-3 related transcription factor 3)
- DOCK8 (dedicator of cytokinesis 8)
- GATA2 (GATA binding protein 2)
